Organism: Canis lupus familiaris
Source: Gene Ontology annotations
Aspect: biological process
Evidence codes: IEA electronic annotation

Genes annotated directly (2):
- PECAM1 (platelet and endothelial cell adhesion molecule 1): involved in, IEA
- FER (FER tyrosine kinase): involved in, IEA

GO term: diapedesis
The passage of a leukocyte between the tight junctions of endothelial cells lining blood vessels, typically the fourth and final step of cellular extravasation.
Identifier: GO:0050904
Parent terms: is a leukocyte migration; part of cellular extravasation
